ribbon synapse (GO:0097470)
Rattus norvegicus, miEAA, GO Annotations indirect mature

microRNAs (2):
rno-miR-146a-5p, rno-miR-128-3p
